Set: S-117
Species: Homo sapiens
Database: Enrichr library DepMap WG CRISPR Screens Broad CellLines 2019
Set type: genes whose CRISPR knockout reduces the fitness of a cancer cell line
Resource: https://depmap.org/

Genes (337):
KRTAP21-1, CDK12, GPR137, RHPN1, LENG1, ARMC6, ZC3H10, NISCH, NDUFS1, ATIC, WBP4, PGPEP1, UMPS, WDR83OS, PRAMEF17, IL36G, DDN, SLC25A34, TMEM127, RBM4, KIF18B, CTDNEP1, DNAJA1, NAA40, SLX9,
ACTG1, CBLN1, ARHGEF7, RNASEH2A, CA7, GPI, OR2A1, NDUFAF6, ARID2, ABCG1, KIF27, ABHD2, GLRX3, KMT2D, SPACA7, CACNA1G, CSH2, PFDN4, RFK, PFAS, PSMB10, PAQR6, NPIPA5, TSGA10, PTMA,
CCDC144NL, ZBTB7A, TP53I3, CPAP, VPS37C, RTN3, SOS1, MARCHF9, UTP6, CTXN1, KIF20A, PDCD6IP, PEX14, ADSS2, SLC3A2, PAX8, ZNF511, BIRC6, PKD1, RRAGA, SREBF1, LCMT1, SLC29A2, C16orf86, ZFR,
NFE2, UPK2, DNM1, MYG1, RBM34, ATMIN, MED31, ATP23, DPH1, TMED9, BRIP1, UCHL5, ANKS6, H2AC7, TEPSIN, RAB11A, PLEKHN1, CDH5, DNAJB6, ZC3H13, MRPL24, ZNF638, MOGS, MZF1, ATP6V0D1,
CWC25, YTHDF2, CCS, PCIF1, SCARB1, TRNP1, TRIP12, TM7SF2, SETD1B, SLBP, NDUFA9, PEX1, TAF1A, CCDC144A, UBE2S, IRX3, PTP4A2, SIMC1, FSCN2, ARID4B, GPHRA, YWHAZ, SLC4A5, LARP1, NDUFAF2,
ADCY3, CCR2, CHRNG, PABIR1, TEX29, TMEM240, USP17L5, HSD11B1L, KRTAP10-9, TBP, LAMTOR1, RNF224, RMND5A, KIF20B, SYVN1, FBXO28, WDR59, EXT1, CCDC137, TIGD3, DERL2, COA5, ZNF24, RPS26, PA2G4,
TMEM208, WDTC1, JUN, RBM33, UBE2C, TMED10, FZR1, FLII, CEP68, NDUFC2, NAGLU, CDCA3, BTF3, PHC1, APC, ABT1, KIF5A, TUBA4A, XPA, CAPS, PNISR, GTF2H2, KPNA2, WDR54, RAC3,
TREML2, SGPP1, ZGRF1, KIFC1, CDC42SE1, C8orf33, CAND1, NTSR2, VPS54, SUDS3, CHCHD5, LARP4, SPAG9, TWF1, COQ7, SETX, SLC9D1, MXRA7, EIF3J, MINDY2, MRPL1, KRT17, CS, UPF3A, SERINC4,
CD2BP2, PUS1, TRMT61A, MRM2, ACOT12, BLTP2, ZNF335, JHY, MATCAP1, FOXRED1, SET, RAB18, HSD17B4, CYP27B1, MRPL23, COIL, RPP25L, PLEC, HAPLN2, AAAS, TRNAU1AP, STRA13, GATAD2A, FOSL1, DND1,
DARS2, LRP1B, BPTF, ZNF593, CDK4, FLT3, NFATC2IP, NEMF, HCFC1R1, STN1, NDUFAF7, SCAF4, IMPDH1, NDUFS8, CIAO2A, PPME1, DNAJB12, ATAD3B, C19orf25, BRMS1, UBN2, TVP23C, B3GNT4, RNF181, EIF4EBP1,
MRPL48, NUFIP1, RAD54L2, NKX2-5, CES4A, DPY30, GAD1, KIF22, H2BC21, AKR7A3, PHAF1, SNRPA, MYCBP, UXS1, BRD2, IPO5, DPH2, NSRP1, ZNF629, INHBE, UBE2G2, HOXC4, GCSH, ZNF208, OR2T33,
ADNP, POM121C, SLC31A1, TRIM49C, CYP4F11, RNF103, GTF2I, PALB2, PPP1R14B, MBNL1, PRCC, HSD11B2, BRAT1, KIF2C, COQ5, CARS2, POLR1G, PRAMEF5, MMP17, CENPF, SCYL1, KLHL40, VPS72, EGLN1, ESPN,
RNH1, SAP130, RELA, RHOF, ZNF688, POTEH, USP14, ACD, TEKT2, PSMD9, NPIPB5, RFFL, PCBD2, PUM2, RNF123, OR10C1, BOLA2, DOCK6, CEP135, PAICS, ZNF205, MARCKS, SPRING1, AGAP2, RPL13A,
CARD10, DPPA5, PRPF39, KCTD10, GPAT2, RND1, CCND3, VWA1, TIMM8B, MIMS1, RBM27, PAPOLA
